Organism: Mus musculus
Source: miEAA, NPInter mature

microRNAs (3):
- mmu-miR-205-5p
- mmu-miR-31-5p
- mmu-miR-488-3p

microRNA set: NONMMUG026046
